# MAPK1 (mitogen-activated protein kinase 1)

Organism: Homo sapiens
Source: KEA3, PhosphoSitePlus 2021 library
Content: substrates from PhosphoSitePlus

Substrates (218):
ABI1, ADAM17, ADD1, ADD2, AKAP4, ALOX5, APBB1, AR, ARHGEF2, ARRB1, ARRB2, ASB2, ATF2, BAD, BANP, BCL2, BCL2L11, BCL6, BMF, BRAF, CAD, CALD1, CAPN2, CASP8, CASP9,
CCDC88A, CCNB1, CDCA5, CDK2, CDKN1A, CDKN1B, CEBPA, CEBPB, CENPE, CEP55, CIC, CIITA, CITED2, COPS6, CREBBP, CRTC2, CSNK2A1, CTNND1, CTTN, DAPK1, DAZAP1, DHPS, DLG2, DMTN, DNM1L,
DNMT3A, DUSP1, DUSP16, DUSP5, DUSP6, DYRK1B, EGFR, EIF2AK2, EIF2S1, EIF4EBP1, EIF4G1, ELK1, EP300, EPAS1, ERBB2, ERF, ERG, ESPL1, ESR1, ETS1, EWSR1, EXOC7, FBXW7, FGFR1, FGFR2,
FHOD1, FOS, FOXO3, GAB1, GAB2, GATA6, GLE1, GLRA1, GORASP2, GRB10, GSK3B, GTF2I, HDAC6, HECTD3, HIF1A, HNRNPK, HSF1, HSF4, IER3, IL2RB, IRS1, JUN, KDM4B, KLF8, KRT8,
L1CAM, LCK, LIFR, LIN28A, LYL1, MAFA, MAP2K1, MAPK1, MAPK7, MAPKAPK2, MAPKAPK5, MAPT, MARCKS, MBP, MCL1, MCRIP1, MCTS1, MED1, MED14, MITF, MKNK1, MRTFA, MTMR2, MYC, MYLK,
NANOG, NCAM1, NCF1, NCF2, NCOA1, NCOA2, NCOA6, NDEL1, NEFL, NFATC4, NOX5, NOXA1, NR4A1, NR5A1, NUP153, NUP214, NUP50, PARP1, PARVA, PCBP2, PDE4B, PDE4C, PDE4D, PDX1, PGK1,
PGR, PITPNM1, PKM, PLA2G4A, PLCB1, PML, POU5F1, PPARG, PRDX6, PTPN12, PTPN7, PTPRCAP, PXN, RAMAC, RBM17, REST, RGS19, RORA, RPS3, RPS6KA1, RPS6KA3, RPS6KA5, RPS6KB1, RPTOR, RRAS2,
RUNX1, RXRA, SH2B1, SHC4, SHOC2, SLC6A4, SLC9A1, SMAD1, SMAD2, SMAD3, SNAI1, SNAI2, SORBS3, SOS1, SP1, SP3, SPHK1, SPHK2, SREBF1, SREBF2, STAT5A, STIM1, STMN3, TAB1, TAGLN2,
TCF3, TERF2, TFAM, TGS1, TH, THRB, TOB1, TOP2A, TP53, TP53BP2, TPPP, TRAP1, TSC2, TTK, TWIST1, TXNIP, WASF2, WWC1
